Organism: Caenorhabditis elegans
Source: WormBase development annotations

Genes expressed at this stage: WBPaper00040986 (82):
alr-1, ama-1, attf-4, B0310.2, C25D7.10, C50F7.5, cdc-5L, ceh-16, ceh-21, ceh-32, ceh-36, ceh-41, ceh-43, ceh-6, cep-1, cnd-1, dhhc-10, die-1, dpl-1, dpy-31, dsl-1, eef-1A.1, egl-27, egl-5, elt-1,
elt-6, eor-1, F16B12.6, F21D5.9, fkh-4, gadr-1, ges-1, glp-1, hlh-16, hlh-26, hlh-3, hnd-1, lin-11, lin-26, lin-32, lin-39, lsy-27, mab-5, madf-10, mep-1, mir-57, mnm-2, moe-3, myrf-2, nfyb-1,
nhr-171, nhr-2, nhr-23, nhr-25, nhr-49, nhr-67, nhr-68, nhr-69, nhr-79, pal-1, pbrm-1, pgp-3, pha-4, pros-1, R144.3, rad-54.L2, rbm-26, saeg-2, sdz-28, sma-9, sup-37, swsn-7, T22C8.3, tbx-11, tbx-35,
tbx-8, tbx-9, tlp-1, tps-2, unc-130, vab-7, zip-8

Life stage: 267 min post first-cleavage Ce
The time period encompassing the 267th minute post first cleavage at 20 Centigrade with respect to Sulston's lineage tree.
Identifier: WBls:0000378
Parent terms: is a occurrent; is a C. elegans life stage occurring during gastrulation; part of gastrulating embryo Ce
